# Desoxycorticosterone Acetate

Organism: Homo sapiens
Source: Harmonizome dataset CTD Gene-Chemical Interactions
Set type: chemical
Association: gene-chemical associations by manual literature curation
Measurement: association by literature curation

Genes (14):
- CCL2 (C-C motif chemokine ligand 2)
- EDN1 (endothelin 1)
- CDH3 (cadherin 3)
- NPHS2 (NPHS2 stomatin family member, podocin)
- ALOX15 (arachidonate 15-lipoxygenase)
- ICAM1 (intercellular adhesion molecule 1)
- TJP1 (tight junction protein 1)
- CD38 (CD38 molecule)
- NFKB2 (nuclear factor kappa B subunit 2)
- DES (desmin)
- CDKN2A (cyclin dependent kinase inhibitor 2A)
- ADIPOQ (adiponectin, C1Q and collagen domain containing)
- HMOX1 (heme oxygenase 1)
- JUN (Jun proto-oncogene, AP-1 transcription factor subunit)

Link: http://ctdbase.org/detail.go?type=chem&acc=D064791
